# WAY-629250

Organism: Homo sapiens
Source: Probes & Drugs

Targets (5):
- GATA4 (GATA binding protein 4): cellular pActivity 4.7
- HPGD (15-hydroxyprostaglandin dehydrogenase): biochemical pActivity 5.15
- LMNA (lamin A/C): biochemical pActivity 4.95
- NKX2-5 (NK2 homeobox 5): cellular pActivity 4.7
- RORC (RAR related orphan receptor C): biochemical pActivity 6.05
